TFAP4 human tf ARCHS4 coexpression
Homo sapiens, Enrichr library ARCHS4 TFs Coexp

Set type: genes whose expression correlates most with the named gene across public RNA-seq samples
Resource: http://amp.pharm.mssm.edu/archs4

Genes (299):
PPP1R1C, KLHL32, AC083899.1, RP11-551L14.4, RP11-93O17.2, TNFRSF13C, PDE4C, RD3, CTC-281F24.3, AP4S1, C4orf36, RP11-15G8.1, SPATA17, RP11-749H20.3, AFMID, ZNF506, AC079753.4, MPV17L, ZNF347, PPEF1, MRPS17P1, ZNF37BP, BCL11A, RP11-307A17.2, ACBD7,
FAM241A, RP11-47I22.4, STKLD1, KCNK10, RP11-809N15.3, RSKR, RP11-484L7.1, C10orf53, OSTN, NEK8, GPR137C, LINC02898, ADRB3, MYO15A, ATG10, HMGN1P14, GPLD1, PXMP4, BCAS4, RP3-393P12.1, CLN5, TTC7B, SSTR2, EML6, SLC2A11,
BEST1, PARP11, RP11-153M7.3, RP11-154D6.2, AP1M1, AL138479.3, PGBD4, FOXL2NB, CATSPERG, ASPA, ADAMTSL3, MOGAT3, GANC, MCF2L2, KIF6, RP5-928E24.4, SMCO4, AC156455.2, FBXL2, RP1-130L23.1, TSGA13, CFAP74, OPRM1, AKR1B15, MORN3,
RNF222, RITA1, RPS6KA5, POLR1G, PDE11A, PAQR7, ZNF665, TOGARAM2, RPL23AP35, PCDHA4, ZNF333, INTU, MTHFD2P1, C2orf81, SHISA9, FAM228B, FBXL18, CA5A, SHISAL2A, GSTO2, CFAP97D1, SUZ12P1, IRAK1BP1, SLC14A2, PCNX2,
MTAP, CCDC122, WFDC1, ZNF793, GALR1, USHBP1, RP11-574E24.3, C10orf95, ASTN2, TAC4, XPNPEP3, SPATA2P1, SSX7, CYB5R5, TMEM116, TRIM72, TMEM78, MS4A2, SPIRE2, ZNF320, EXOC3L4, RP11-24B13.2, CDK15, FAAP24, CCN5,
CFAP92, DGKA, NR2E1, RP5-1000K24.2, NUP98, PTRH1, FBXO43, GTF2IP11, PCDHA14, ADGRD2, ZNF471, DMAC2L, IZUMO2, KCNJ5, LASP1NB, ZBTB8B, GBP1P1, PKNOX1, RP11-73E6.2, PKD1L2, ASB3, ZNF891, ZNF445, GABRE, NUGGC,
MYLK3, CH17-472G23.2, ZNF662, RPS6KL1, STAG3L3, HYKK, EFHC1, KIR3DX1, ZNF70, ZNF562, CNR2, CDKL1, RP11-157L3.11, RP3-499B10.3, RP11-58E21.1, TMEM266, SPATA4, TMEM120B, SPATA6L, DRC5, RP11-354K4.1, MC2R, TREML2, FAM180B, SFI1,
ZNF835, KCTD19, ZSWIM1, ZC3H11D, OAF, RP11-216M21.1, TRIM73, RP11-452D2.2, F2RL3, SSX2B, OR7D2, KLF2P4, MACC1, EFCAB12, TMEM213, ZNF716, KASH5, MARVELD3, PPP5D1P, TSLIG3C, PHACTR2P1, WDPCP, RP11-586D19.1, RPSAP52, ZNF268,
SHOX, RP11-455G16.1, TMEM212, RAD51D, GABRB2, PCDHB1, BTBD7P1, GTF2IRD2, GUSBP2, LY6G6E, AP006285.1, PRDM6, HELB, CACNA1A, TAF8, MYO3B, SLFN12L, LPO, CRYBB2P1, KCNK6, MTND6P5, HNRNPA1P54, CDY4P, CHST12, INO80C,
ZNF8, RP1-34L19.1, CFAP69, FOXI2, CHST5, RILPL1, MTRFR, PRSS27, TPTE2P2, AC073065.3, RP11-54D18.4, HCAR1, ANKLE1, CTD-2521M24.4, ALG14, DCAKD, ZNF774, MARCHF3, FAM120C, XRCC2, GTF2IP7, AP006285.2, GLP1R, CRPPA, RP11-111M22.2,
RP11-697H10.1, SLC25A45, KCNG4, PCDHGA8, MGAT4C, SLC35E3, AC110926.4, NLRP11, FAM221A, NPFFR1, PPIAL4G, NMRK1, SCLY, IGHVII-30-43, OLA1P3, GRAMD4P3, YWHAQP5, MEIOC, NOS1, PDZD7, TLCD2, PPARA, TCAF2, RP11-646I6.3, ZBTB8A,
TRIM41, AF131216.1, CEP43, MAPK7, SMAGP, GYG2P1, MAS1, LRRC74B, RPL32P3, LHFPL5, GNRHR2, ZNF688, CHRNB1, SYT12, MARVELD2, C2orf92, CTD-3148I10.9, WTIP, CNKSR3, SLC60A2P1, BCDIN3D, ZNF26, SLC4A5, RP4-576H24.2
